# BIOCARTA_VIP_PATHWAY

Organism: Homo sapiens
Source: MSigDB 2026.2.Hs, BioCarta pathways

Neuropeptides VIP and PACAP inhibit the apoptosis of activated T cells. Vasoactive intestinal peptide (VIP) and the structurally related pituitary adenylate cyclase-activating polypeptide (PACAP), two neuropeptides present in the lymphoid microenvironment, elicit a broad spectrum of biological functions, including the modulation of innate and adaptive immunity. Another important immunoregulatory function of VIP and PACAP is their inhibition effect on AICD in T cells. They inhibit the TCR-stimulated FasL expression and apoptosis of T cell through specific receptors and induction of intracellular cAMP. VIP down-regulate c-Myc synthesis, the NF-AT-dependent Egr2 and Egr3 expression, the NF-AT and NF-kB.

Members (26):
- CALM1 (calmodulin 1)
- CALM2 (calmodulin 2)
- CALM3 (calmodulin 3)
- CHUK (component of inhibitor of nuclear factor kappa B kinase complex)
- EGR2 (early growth response 2)
- EGR3 (early growth response 3)
- GNAQ (G protein subunit alpha q)
- MAP3K1 (mitogen-activated protein kinase kinase kinase 1)
- MYC (MYC proto-oncogene, bHLH transcription factor)
- NFATC1 (nuclear factor of activated T cells 1)
- NFATC2 (nuclear factor of activated T cells 2)
- NFKB1 (nuclear factor kappa B subunit 1)
- NFKBIA (NFKB inhibitor alpha)
- PLCG1 (phospholipase C gamma 1)
- PPP3CA (protein phosphatase 3 catalytic subunit alpha)
- PPP3CB (protein phosphatase 3 catalytic subunit beta)
- PPP3CC (protein phosphatase 3 catalytic subunit gamma)
- PRKACB (protein kinase cAMP-activated catalytic subunit beta)
- PRKACG (protein kinase cAMP-activated catalytic subunit gamma)
- PRKAR1A (protein kinase cAMP-dependent type I regulatory subunit alpha)
- PRKAR1B (protein kinase cAMP-dependent type I regulatory subunit beta)
- PRKAR2A (protein kinase cAMP-dependent type II regulatory subunit alpha)
- PRKAR2B (protein kinase cAMP-dependent type II regulatory subunit beta)
- RELA (RELA proto-oncogene, NF-kB subunit)
- VIP (vasoactive intestinal peptide)
- VIPR2 (vasoactive intestinal peptide receptor 2)
